Disease: Rickets, X-Linked Hypophosphatemic
Species: Homo sapiens
Database: DisGeNET, all sources
UMLS: C3540852
Class: Disease or Syndrome

Score 0.3 or more (2):
- PHEX (phosphate regulating endopeptidase X-linked)
- CLCN5 (Cl-/H+ antiporter 5)

Score 0.1 to 0.3 (1):
FGF23

Score below 0.1, mostly text-mined (20):
- PTH (parathyroid hormone)
- DMP1 (dentin matrix acidic phosphoprotein 1)
- GH1 (growth hormone 1)
- ENPP1 (ectonucleotide pyrophosphatase/phosphodiesterase 1)
- KL (klotho)
- AVPR2 (arginine vasopressin receptor 2)
- BGLAP (bone gamma-carboxyglutamate protein)
- ECE1 (endothelin converting enzyme 1)
- ETFA (electron transfer flavoprotein subunit alpha)
- FGF2 (fibroblast growth factor 2)
- KEL (Kell metallo-endopeptidase (Kell blood group))
- MME (membrane metalloendopeptidase)
- MUC1 (mucin 1, cell surface associated)
- SLC17A1 (solute carrier family 17 member 1)
- SPP1 (secreted phosphoprotein 1)
- ECE2 (endothelin converting enzyme 2)
- RAPGEF5 (Rap guanine nucleotide exchange factor 5)
- SOST (sclerostin)
- PTRH1 (peptidyl-tRNA hydrolase 1 homolog)
- EEF1AKMT4-ECE2 (EEF1AKMT4-ECE2 readthrough)
